Transcription factor: dpn (deadpan)
Species: Drosophila melanogaster
Database: TFLink, small-scale evidence

Targets (2):
- erm (earmuff): electrophoretic mobility shift assay [REDfly]; PMID 20965965, 28899667
- Sxl (Sex lethal): DNase I footprinting,inferred by curator [ORegAnno,REDfly]; PMID 7567454, 20965965, 18773886, 26578589
